Organism: Homo sapiens
Source: Enrichr library GeDiPNet 2023
Set type: genes associated with a disease
Resource: http://gedipnet.bicnirrh.res.in/

Genes (1766):
AAAS, AARS1, AASS, ABCA4, ABCA7, ABCC8, ABCC9, ABHD5, ACAT1, ACBD6, ACD, ACE2, ACER3, ACIN1, ACO2, ACOT9, ACOX1, ACOX2, ACSL4, ACTA1, ACTA2, ACTB, ACTG1, ACTL6A, ACTL6B,
ACVR1, ACY1, ADAMTS10, ADAMTS3, ADAR, ADAT3, ADGRG1, ADK, ADNP, ADPRS, ADRA2B, ADSL, AFF2, AFF3, AFF4, AFG2A, AFG3L2, AGA, AGBL5, AGGF1, AGL, AGMO, AGO1, AGPAT2, AGRN,
AGTR2, AHCY, AHDC1, AHI1, AHR, AHSG, AIFM1, AIMP1, AIPL1, AKAP6, AKT1, AKT3, ALDH18A1, ALDH3A2, ALDH4A1, ALDH5A1, ALDH7A1, ALDOB, ALG11, ALG13, ALG14, ALG2, ALG9, ALKBH8, ALMS1,
ALOX12B, ALOXE3, ALX1, ALX3, ALX4, AMER1, AMMECR1, AMT, ANK1, ANK3, ANKLE2, ANKRD11, ANO10, AP1B1, AP1S1, AP1S2, AP2M1, AP3B1, AP3B2, AP4B1, AP4E1, AP4M1, AP4S1, AP5Z1, APC,
APC2, APP, AQP2, AQP4, AQP4-AS1, ARCN1, ARFGEF2, ARG1, ARHGAP31, ARHGDIA, ARHGEF18, ARHGEF2, ARHGEF6, ARHGEF9, ARID1A, ARID1B, ARID2, ARL13B, ARL14EP, ARL2BP, ARL3, ARL6, ARMC9, ARNT2, ARSA,
ARSI, ARV1, ARVCF, ARX, ASAH1, ASCC3, ASCL1, ASH1L, ASL, ASPA, ASPM, ASS1, ASTN1, ASXL1, ASXL2, ASXL3, ATAD1, ATAD3A, ATIC, ATL1, ATN1, ATP1A1, ATP1A2, ATP1A3, ATP2A2,
ATP5F1E, ATP6AP2, ATP6V0A2, ATP6V1A, ATP6V1B2, ATP7A, ATP7B, ATP8A2, ATR, ATRIP, ATRX, AUTS2, AVPR2, B3GALNT2, B3GALT6, B3GLCT, B4GALNT1, B4GAT1, B9D1, BAZ1B, BBIP1, BBS1, BBS10, BBS12, BBS2,
BBS4, BBS5, BBS7, BBS9, BCAP31, BCKDHA, BCKDHB, BCKDK, BCL11A, BCL11B, BCOR, BCR, BCS1L, BDNF, BEST1, BICD2, BIN1, BLM, BLTP1, BMPR1A, BPTF, BRAF, BRAT1, BRCA1, BRCA2,
BRD4, BRF1, BRIP1, BRPF1, BRSK2, BRWD3, BSCL2, BSND, BUB1, BUB1B, BUB3, C12orf57, C2CD3, CA2, CA4, CA8, CACNA1A, CACNA1B, CACNA1D, CACNA1E, CACNA1G, CACNA1H, CACNG2, CALCA, CAMK2A,
CAMK2B, CAMK2G, CAMKMT, CAMTA1, CANT1, CAPN10, CAPN3, CARS2, CASK, CASP2, CAV1, CAVIN1, CBL, CBS, CC2D1A, CC2D2A, CCBE1, CCDC22, CCDC28B, CCDC47, CCDC88C, CCNA2, CD96, CDC42, CDC45,
CDC6, CDCA7, CDH11, CDH15, CDH2, CDH23, CDHR1, CDK10, CDK13, CDK16, CDK5RAP2, CDK6, CDK8, CDKL5, CDON, CDT1, CENPE, CENPT, CEP104, CEP120, CEP135, CEP152, CEP290, CEP41, CEP57,
CEP63, CERKL, CERS1, CERT1, CFAP418, CHAMP1, CHAT, CHD1, CHD2, CHD3, CHD4, CHD7, CHD8, CHKB, CHL1, CHMP1A, CHRNA7, CHSY1, CIB2, CIC, CISD2, CIT, CIZ1, CKAP2L, CLCN4,
CLCNKA, CLCNKB, CLIP1, CLIP2, CLN3, CLN5, CLN8, CLP1, CLPB, CLRN1, CLTC, CNDP1, CNGA1, CNGB1, CNKSR1, CNKSR2, CNNM2, CNTN2, CNTNAP2, COA8, COG1, COG5, COG6, COG8, COL13A1,
COL18A1, COL2A1, COL3A1, COL4A1, COLEC10, COLEC11, COLQ, COMT, COPB2, COQ2, COQ5, COQ8A, COX10, COX14, COX15, COX20, COX6B1, COX7B, COX8A, COXFA4, CPAP, CPLANE1, CPLX1, CPS1, CRADD,
CRB1, CRBN, CREBBP, CRIPTO, CRKL, CRPPA, CRX, CSDE1, CSNK2A1, CSPP1, CSTB, CTBP1, CTCF, CTDP1, CTH, CTNNA2, CTNNB1, CTNND2, CTSA, CTSD, CUL4B, CUX2, CWC27, CWF19L1, CYB5A,
CYB5R3, CYFIP2, CYP24A1, CYP27A1, CYP2U1, D2HGDH, DACT1, DAG1, DARS2, DBT, DCAF17, DCC, DCHS1, DCPS, DCX, DDC, DDHD2, DDX11, DDX3X, DDX59, DDX6, DEAF1, DGCR2, DGCR6, DGCR8,
DHCR24, DHCR7, DHDDS, DHPS, DHTKD1, DHX30, DHX34, DHX38, DIAPH1, DIP2B, DIPK2B, DIS3L2, DISC1, DISP1, DKC1, DLAT, DLG3, DLG4, DLL1, DLL3, DLL4, DMD, DMPK, DMXL2, DNA2,
DNAJC12, DNAJC19, DNAJC21, DNAJC3, DNAJC6, DNAL4, DNM1, DNMT3A, DNMT3B, DOCK6, DOCK8, DPAGT1, DPF2, DPH1, DPP6, DPYD, DPYS, DSG4, DUOX2, DUOXA2, DVL1, DVL3, DYM, DYNC1H1, DYNC1I2,
DYNC2LI1, DYRK1A, E2F3, EBF3, EBP, ECE1, ECHS1, EDC3, EDN3, EDNRB, EED, EEF1A2, EEF1B2, EFL1, EFNB1, EFTUD2, EGF, EHMT1, EIF2A, EIF2AK3, EIF2S3, EIF3F, EIF4A3, ELMO2, ELN,
ELP2, EMC1, EML1, ENTPD1, EOGT, EP300, EPB41L1, EPG5, ERCC2, ERCC3, ERCC4, ERCC5, ERCC6, ERCC8, ERF, ERLIN2, ERMARD, ESCO2, ESS2, ETHE1, EVC, EVC2, EXOC6B, EXOSC2, EXT1,
EXT2, EXTL3, EYA1, EYS, EZH2, EZR, FA2H, FAM149B1, FAM161A, FANCA, FANCB, FANCC, FANCD2, FANCE, FANCF, FANCG, FANCI, FANCL, FANCM, FAR1, FARSB, FASN, FASTKD2, FAT4, FBN1,
FBP1, FBXL3, FBXO11, FBXO31, FBXW11, FCSK, FDFT1, FERRY3, FGD1, FGF12, FGF14, FGF8, FGFR1, FGFR2, FGFR3, FGFRL1, FHIP2A, FIBP, FIGNL1, FKRP, FKTN, FLCN, FLI1, FLII, FLNA,
FLNB, FLVCR1, FMN2, FMR1, FOLR1, FOS, FOXE1, FOXE3, FOXG1, FOXH1, FOXI1, FOXP1, FOXRED1, FRAS1, FREM2, FRG1, FRMD4A, FRMPD4, FRRS1L, FRY, FSCN2, FTCD, FTL, FTSJ1, FUCA1,
FUT8, FZD2, GABBR2, GABRA1, GABRA2, GABRB2, GABRB3, GABRD, GABRG2, GAD1, GALE, GALT, GAMT, GAN, GAS1, GATA1, GATA4, GATA6, GATAD2B, GATM, GBA2, GBE1, GCK, GCLC, GCSH,
GDF6, GDI1, GDNF, GFER, GGT1, GHR, GJA1, GJA5, GJA8, GJB2, GJB3, GJB4, GJB6, GK, GLB1, GLDC, GLI1, GLI2, GLI3, GLRA1, GLRB, GLUD1, GLYCTK, GMNN, GMPPA,
GMPPB, GNAO1, GNAQ, GNAS, GNB1, GNB5, GNE, GNPAT, GNPTAB, GNPTG, GNS, GON4L, GORAB, GOT2, GP1BB, GPAA1, GPC3, GPC4, GPC6, GPHN, GPI, GPR161, GPR88, GPT2, GRIA1,
GRIA2, GRIA3, GRIA4, GRIK2, GRIK4, GRIN1, GRIN2A, GRIN2B, GRIN2D, GRIP1, GRM1, GSS, GTF2E2, GTF2H5, GTF2I, GTF2IRD1, GTF3C3, GTPBP2, GUCA1B, GUCY2D, GUSB, H1-4, H19, H3-4, H4C2,
H4C3, HACD1, HACE1, HADH, HADHA, HBA1, HBA2, HCCS, HCFC1, HCN1, HDAC4, HDAC6, HDAC8, HECW2, HELLS, HEPACAM, HERC1, HERC2, HES7, HESX1, HEXA, HGSNAT, HHAT, HINT1, HIRA,
HIVEP2, HK1, HMGA2, HMGB3, HMGCL, HNF1A, HNF1B, HNF4A, HNMT, HNRNPA1, HNRNPA2B1, HNRNPH2, HNRNPK, HNRNPR, HNRNPU, HOOK2, HPD, HPRT1, HRAS, HSD17B10, HSPG2, HTT, HUWE1, HYCC1, HYLS1,
HYMAI, IARS1, IDH3A, IDH3B, IDUA, IER3IP1, IFIH1, IFT140, IFT172, IFT27, IFT74, IFT88, IGBP1, IGF1, IGF1R, IGF2, IKBKG, IL1RAPL1, IMPA1, IMPDH1, IMPG2, INPP4A, INPP5E, INPP5K, INS,
IQCB1, IQSEC1, IQSEC2, IQSEC3, IRAK1BP1, IRF2BPL, ITGA7, ITGB6, ITPR1, IYD, JMJD1C, JRK, KANK1, KANSL1, KARS1, KAT6A, KAT6B, KAT8, KATNIP, KCNA1, KCNA2, KCNAB2, KCNB1, KCNC3, KCNE5,
KCNH1, KCNJ1, KCNJ10, KCNJ11, KCNJ13, KCNJ6, KCNJ8, KCNK4, KCNK9, KCNMA1, KCNMA1-AS1, KCNQ1OT1, KCNQ2, KCNQ3, KCNQ5, KCTD7, KDM3B, KDM5A, KDM5B, KDM5C, KDM6A, KDM6B, KDSR, KIAA0586, KIAA0753,
KIAA1549, KIDINS220, KIF11, KIF14, KIF15, KIF1A, KIF1C, KIF4A, KIF5A, KIF7, KIFBP, KIRREL3, KIT, KIZ, KLF7, KLF8, KLHL15, KLHL7, KLLN, KMT2A, KMT2C, KMT2D, KMT2E, KMT5B, KNL1,
KPNA7, KPTN, KRAS, KRT81, KRT83, KRT86, KY, KYNU, L1CAM, L2HGDH, LAGE3, LAMA1, LAMA2, LAMB1, LAMB2, LAMP2, LARGE1, LARP7, LAS1L, LCA5, LDHD, LEMD3, LETM1, LFNG, LGI4,
LHX1, LHX3, LHX4, LIG4, LIMK1, LINC01018, LINGO1, LINS1, LIPT1, LMAN2L, LMBR1, LMNB1, LMNB2, LNPK, LONP1, LRAT, LRP2, LRP5, LSS, LTBP2, LYRM7, LYST, LZTFL1, LZTR1, MAB21L1,
MACF1, MAD2L2, MAF, MAG, MAGEL2, MAGT1, MAK, MAK16, MAN1B1, MAN2B1, MANBA, MAOA, MAP1B, MAP2K1, MAP2K2, MAP3K20, MAP7D3, MAPK1, MAPK10, MAPK8IP3, MAPRE2, MARS1, MARS2, MASP1, MAST1,
MBD5, MBOAT7, MBTPS2, MC2R, MCC, MCCC1, MCCC2, MCOLN1, MCPH1, MECP2, MED12, MED12L, MED13, MED13L, MED23, MED25, MEF2C, MEGF8, MEIS2, MERTK, MESP2, METTL23, METTL5, MFSD2A, MGAT2,
MGME1, MGP, MICOS13, MID2, MIR17HG, MITF, MKKS, MKS1, MLC1, MLXIPL, MMACHC, MMADHC, MMP14, MMP2, MMUT, MN1, MOCS1, MPDZ, MPLKIP, MRAP, MRPS2, MSL3, MSMO1, MSTO1, MT-ATP6,
MT-TE, MT-TL1, MT-TL2, MT-TN, MT-TS1, MTF1, MTFMT, MTHFD1, MTOR, MTR, MTRFR, MVK, MYCN, MYH7, MYL2, MYMK, MYO5A, MYO7A, MYO9A, MYT1L, NAA10, NAA15, NACC1, NAGA, NAGLU,
NALCN, NANS, NBEA, NBN, NCAPD2, NCAPD3, NCAPH, NDE1, NDST1, NDUFA10, NDUFA12, NDUFA13, NDUFA2, NDUFA9, NDUFAF2, NDUFAF3, NDUFAF5, NDUFAF6, NDUFB11, NDUFB8, NDUFS1, NDUFS2, NDUFS3, NDUFS4, NDUFS7,
NDUFS8, NDUFV1, NDUFV2, NECAP1, NECTIN1, NEDD4L, NEK2, NELFA, NEU1, NEUROD2, NEXMIF, NF1, NFE2L2, NFIA, NFIB, NFIX, NGF, NHP2, NHS, NIN, NIPBL, NKAP, NKX2-1, NKX2-5, NKX6-2,
NLGN3, NLGN4X, NLRC4, NLRP3, NMNAT1, NNT, NODAL, NONO, NOP10, NOTCH1, NPC1, NPC2, NPHP1, NR2E3, NR2F1, NR4A2, NRAS, NRL, NRTN, NRXN1, NRXN2, NSD1, NSD2, NSDHL, NSF,
NSUN2, NT5C2, NTF4, NTN1, NTNG1, NTNG2, NTRK1, NTRK2, NUDT2, NUP62, NUS1, NXF4, NXF5, NXN, OCRL, ODC1, OFD1, OGT, OPA1, OPA3, OPHN1, OR5M1, ORC1, ORC4, ORC6,
OSGEP, OTC, OTUD6B, OTX2, OXR1, P4HTM, PACS1, PACS2, PAFAH1B1, PAH, PAK1, PAK3, PALB2, PARN, PARP1, PARS2, PAX1, PAX2, PAX3, PAX6, PAX8, PC, PCARE, PCCA, PCCB,
PCDH12, PCDH15, PCDH19, PCGF2, PCNT, PCYT1A, PCYT2, PDE10A, PDE4D, PDE6A, PDE6B, PDE6D, PDE6G, PDGFRB, PDHA1, PDHX, PDIA3, PDP1, PDSS1, PDX1, PECR, PEPD, PET100, PEX1, PEX10,
PEX11B, PEX12, PEX2, PEX5, PEX6, PEX7, PGAP1, PGAP2, PGAP3, PGK1, PGM3, PHACTR1, PHC1, PHF21A, PHF6, PHF8, PHGDH, PHIP, PHKA2, PHKG2, PHOX2B, PHYH, PIBF1, PIEZO2, PIGB,
PIGC, PIGG, PIGL, PIGN, PIGO, PIGP, PIGQ, PIGU, PIGV, PIGW, PIGY, PIK3CA, PISD, PITRM1, PITX3, PJA1, PLA2G6, PLAA, PLAG1, PLAGL1, PLEKHG2, PLK4, PLP1, PLPBP, PMM2,
PMPCA, PMPCB, PNKP, PNP, PNPLA2, PNPLA6, PNPT1, PODXL, POGZ, POLA1, POLG, POLR1C, POLR3A, POLR3B, POMGNT1, POMGNT2, POMK, POMT1, POMT2, POR, PORCN, POU1F1, POU3F3, POU3F4, PPARG,
PPM1B, PPM1D, PPP1CB, PPP1R12A, PPP1R15B, PPP2CA, PPP2R1A, PPP2R5D, PPP3CA, PPT1, PQBP1, PRCD, PRDM16, PRDX1, PREPL, PRICKLE1, PRKAR1A, PRKCG, PRKRA, PRMT7, PRODH, PROKR2, PROM1, PROP1, PRPF3,
PRPF31, PRPF4, PRPF6, PRPF8, PRPH2, PRPS1, PRR12, PRRT2, PRSS12, PSEN1, PSEN2, PSMB8, PSMD12, PSPH, PTCH1, PTCH2, PTCHD1, PTDSS1, PTEN, PTH2R, PTPN11, PTPN23, PTRH2, PTRHD1, PTS,
PUF60, PUM1, PURA, PUS1, PUS3, PUS7, PYCR1, PYCR2, QDPR, QKI, QRICH1, RAB11A, RAB11B, RAB18, RAB23, RAB39B, RAB3GAP1, RAB3GAP2, RAB40AL, RABL6, RAC1, RAC3, RAD21, RAD50, RAD51,
RAD51C, RAF1, RAI1, RALA, RALGAPA1, RALGDS, RANBP2, RARB, RARS1, RB1, RBBP8, RBM10, RBM28, RBM8A, RBMX, RBP3, RBPJ, RD3, RDH12, RECQL4, REEP6, RERE, RET, RFC2, RFT1,
RFWD3, RGR, RGS7, RHO, RHOBTB2, RIPK4, RIPPLY2, RLBP1, RLIM, RMRP, RNASEH2A, RNASEH2B, RNASEH2C, RNASET2, RNF113A, RNF125, RNF13, RNF135, RNF213, RNU4ATAC, ROBO1, ROGDI, ROM1, ROR2, RORA,
RP1, RP2, RP9, RPE65, RPGR, RPGRIP1, RPGRIP1L, RPL10, RPS23, RPS6KA3, RREB1, RRM2B, RSPRY1, RSRC1, RTEL1, RTTN, RUBCN, RUSC2, RXYLT1, RYR1, SACS, SAG, SALL1, SAMD12, SAR1B,
SARDH, SARS1, SASS6, SATB2, SBDS, SC5D, SCAMP4, SCAMP5, SCAPER, SCARB2, SCN1A, SCN1A-AS1, SCN2A, SCN3A, SCN4A, SCN8A, SCO1, SCO2, SCYL1, SDCCAG8, SDHA, SDHB, SDHC, SDHD, SEC23B,
SEC24C, SELENOI, SELENON, SEMA3C, SEMA3D, SEMA3E, SEMA4A, SEMA5A, SERAC1, SET, SETBP1, SETD1A, SETD2, SETD5, SFXN4, SGSH, SH2B1, SHANK2, SHANK3, SHH, SHOC2, SHROOM4, SIK1, SIL1, SIN3A,
SIX3, SKI, SKIC2, SKIC3, SLC12A1, SLC12A5, SLC12A6, SLC13A5, SLC16A1, SLC16A2, SLC17A5, SLC18A3, SLC19A3, SLC1A1, SLC1A2, SLC1A4, SLC25A1, SLC25A15, SLC25A22, SLC25A24, SLC26A4, SLC29A3, SLC2A1, SLC2A10, SLC31A1,
SLC35A1, SLC35A2, SLC35A3, SLC35C1, SLC36A2, SLC39A14, SLC3A1, SLC45A1, SLC46A1, SLC4A10, SLC4A4, SLC52A2, SLC52A3, SLC5A5, SLC5A6, SLC5A7, SLC6A1, SLC6A17, SLC6A19, SLC6A20, SLC6A3, SLC6A5, SLC6A8, SLC7A14, SLC7A7,
SLC9A6, SLC9A7, SLITRK6, SLX4, SMAD4, SMARCA2, SMARCA4, SMARCB1, SMARCC2, SMARCD1, SMARCE1, SMC1A, SMC3, SMO, SMOC1, SMPD1, SMS, SNAI2, SNAP25, SNAP29, SNRNP200, SNRPB, SNRPN, SNX14, SNX27,
SNX3, SOBP, SON, SORL1, SOST, SOX10, SOX11, SOX2, SOX3, SOX4, SOX5, SOX9, SPART, SPAST, SPATA7, SPECC1L, SPEG, SPG11, SPINK5, SPR, SPTAN1, SPTBN2, SRCAP, SRD5A3, SRGAP3,
SRP54, SRPX2, SRY, SSR4, ST3GAL3, ST3GAL4, ST3GAL5, STAC3, STAG1, STAG2, STAR, STAT3, STEEP1, STIL, STRA6, STRADA, STS, STT3A, STT3B, STXBP1, SUCLG1, SUFU, SUMF1, SUPT16H, SURF1,
SUZ12, SYNE1, SYNGAP1, SYNJ1, SYP, SYT1, SYT14, SYT2, SZT2, TAB2, TACO1, TAF1, TAF13, TAF2, TAF6, TANC2, TANGO2, TAOK1, TAT, TBC1D20, TBC1D23, TBC1D24, TBC1D7, TBCD, TBCE,
TBCK, TBL1XR1, TBL2, TBR1, TBX1, TCF12, TCF20, TCF4, TCN2, TCTN1, TCTN2, TCTN3, TDP2, TECPR2, TECR, TENM3, TERT, TET3, TFAP2A, TFAP2B, TFB2M, TFG, TG, TGFBR1, TGIF1,
TGM6, TH, THAP11, THOC2, THOC6, TIMM50, TINF2, TKT, TLK2, TMCO1, TMEM107, TMEM135, TMEM138, TMEM216, TMEM231, TMEM237, TMEM240, TMEM67, TMEM70, TMEM94, TMLHE, TMPRSS6, TMTC3, TMX2, TNIK,
TOE1, TOMM40, TOPORS, TP63, TPM2, TPM3, TPO, TPP1, TRAIP, TRAK1, TRAPPC11, TRAPPC14, TRAPPC4, TRAPPC6A, TRAPPC6B, TRAPPC9, TREM2, TREX1, TRH, TRIM32, TRIM8, TRIO, TRIP12, TRIP13, TRIT1,
TRMT1, TRMT10A, TRPM3, TRPS1, TRRAP, TSC1, TSC2, TSEN15, TSEN2, TSEN34, TSEN54, TSHB, TSHR, TSPAN7, TTC8, TTI2, TTN, TTPA, TUB, TUBA1A, TUBB, TUBB2B, TUBB3, TUBB4A, TUBGCP4,
TUBGCP6, TULP1, TUSC3, TWIST1, TWNK, TXNRD2, TYMP, UBA5, UBE2A, UBE2T, UBE3A, UBE3B, UBR1, UBR7, UFC1, UFD1, UFM1, UGP2, UGT1A1, UMPS, UNC80, UPF3B, UQCRQ, UROC1, USH1C,
USH1G, USH2A, USP27X, USP45, USP7, USP8, USP9X, VAMP1, VAMP2, VCP, VIP, VLDLR, VPS11, VPS13B, VPS53, VRK1, VWA3B, WAC, WARS2, WASF1, WASHC4, WASHC5, WDFY3, WDPCP, WDR11,
WDR26, WDR37, WDR4, WDR45, WDR45B, WDR48, WDR62, WDR73, WDR81, WFS1, WHCR, WIPI2, WNT5A, WT1, WWOX, XK, XPA, XRCC2, XRCC4, XYLT1, XYLT2, YAP1, YARS2, YME1L1, YWHAG,
YY1, YY1AP1, ZBTB11, ZBTB16, ZBTB18, ZBTB20, ZBTB24, ZBTB40, ZC3H14, ZC4H2, ZCCHC8, ZDHHC15, ZDHHC24, ZDHHC9, ZEB2, ZFP57, ZFR, ZFYVE26, ZIC1, ZIC2, ZMIZ1, ZMYM2, ZMYM3, ZMYM6, ZMYND11,
ZNF142, ZNF148, ZNF292, ZNF335, ZNF408, ZNF41, ZNF423, ZNF462, ZNF513, ZNF526, ZNF592, ZNF674, ZNF711, ZNF81, ZNHIT3, ZSWIM6

Gene list: Mental Retardation
